Organism: Caenorhabditis elegans
Source: WormBase phenotype annotations

Genes whose perturbation gives this phenotype (1):
- egl-21 (Carboxypeptidase E): (allele) WB:WBVar00089624

Phenotype: neuronal synaptic transmission variant
Any variation in the process of information transfer between two neurons; usually in reference to chemical synapses, but can also be used to refer to electrical synapses compared to control (Wormatlas).
Identifier: WBPhenotype:0000657
Parent terms: is a synaptic transmission variant
